Gene list: NHL repeat
Species: Homo sapiens
Database: Harmonizome dataset InterPro Predicted Protein Domain Annotations
Link: https://www.ebi.ac.uk/interpro/entry/IPR001258
Set type: protein domain
Association: protein-protein domain associations by sequence similarity to domain signatures
Measurement: association by computational motif search

Genes (8):
- TRIM71 (tripartite motif containing 71)
- TRIM3 (tripartite motif containing 3)
- TRIM32 (tripartite motif containing 32)
- NHLRC2 (NHL repeat containing 2)
- PAM (peptidylglycine alpha-amidating monooxygenase)
- NHLRC4 (NHL repeat containing 4)
- NHLRC3 (NHL repeat containing 3)
- TRIM2 (tripartite motif containing 2)
